Compound: PD216807
Species: Homo sapiens
Database: Probes & Drugs

Targets (6):
- PARP4 (poly(ADP-ribose) polymerase family member 4): biochemical pActivity 4.19
- CA2 (carbonic anhydrase 2): biochemical pActivity 5.66
- CA1 (carbonic anhydrase 1): biochemical pActivity 5.36
- PARP10 (poly(ADP-ribose) polymerase family member 10): biochemical pActivity 5.56
- PARP2 (poly(ADP-ribose) polymerase 2): biochemical pActivity 4.11
- PARP1 (poly(ADP-ribose) polymerase 1): biochemical pActivity 4.24
